GO term: Hrd1p ubiquitin ligase ERAD-L complex
Species: Rattus norvegicus
Database: Gene Ontology annotations
Description: A multiprotein complex that recognizes and ubiquitinates proteins with misfolded luminal domains during ER-associated protein degradation (ERAD). In S. cerevisiae, this complex contains the ubiquitin ligase Hrd1p.
Identifier: GO:0000839
Parent terms: is a Hrd1p ubiquitin ligase complex
Aspect: cellular component
Evidence codes: IEA electronic annotation; ISO sequence orthology; ISS sequence or structural similarity

Genes annotated directly (2):
- Sel1l (SEL1L adaptor subunit of SYVN1 ubiquitin ligase): part of, ISS; ISO
- Syvn1 (synoviolin 1): part of, IEA; ISO
